Relations of Homo sapiens PLIN3 in curated interaction databases, through Pathway Commons

PLIN3 interacts with AAMP (BioGRID) [PMID 22863883]; AAR2 (BioGRID) [PMID 28515276]; ABHD4 (IntAct/BioGRID) [PMID 32296183]; ABHD5 (IntAct/BioGRID) [PMID 32296183]; ACMSD (IntAct) [PMID 25416956]; ADSL (BioGRID) [PMID 22863883]; AHCY (IntAct) [PMID 28877994]; ANKMY2 (BioGRID) [PMID 22863883]; ANP32A (BioGRID) [PMID 22863883]; APP (BioGRID) [PMID 21832049]; ATIC (BioGRID) [PMID 26344197]; BAP1 (BioGRID) [PMID 35446349]; BRCA1 (BioGRID) [PMID 34591612]; BTF3L4 (BioGRID) [PMID 22863883]; CALU (BioGRID) [PMID 22863883]; CASP6 (IntAct) [PMID 32814053]; CBS (BioGRID) [PMID 22863883]; CCNC (IntAct/BioGRID) [PMID 32296183]; CD81 (IntAct) [PMID 32900848]; CDH1 (BioGRID) [PMID 25468996]; CFTR (IntAct) [PMID 36012204]; CHMP4B (IntAct/BioGRID) [PMID 32296183]; CLNS1A (BioGRID) [PMID 22939629]; CMTM5 (IntAct/BioGRID) [PMID 25416956, 32296183]; CPD (BioGRID) [PMID 10829017].
PLIN3 interacts with CTPS2 (BioGRID) [PMID 22863883]; CTTN (IntAct) [PMID 28877994]; CYBC1 (IntAct/BioGRID) [PMID 32296183]; DBNL (BioGRID) [PMID 22863883]; DCAF15 (BioGRID) [PMID 31452512]; DHPS (BioGRID) [PMID 22863883]; DSG2 (BioGRID) [PMID 22939629]; DUT (BioGRID) [PMID 26344197]; EEF1A1 (BioGRID) [PMID 26344197]; EFTUD2 (BioGRID) [PMID 28515276]; EIF4A3 (BioGRID) [PMID 22863883]; EZH2 (BioGRID) [PMID 36517590]; FAM20C (BioGRID) [PMID 32149426]; FAM24B (BioGRID) [PMID 33961781]; FGG (BioGRID) [PMID 33961781]; FOXO1 (BioGRID) [PMID 36964488]; GAD2 (IntAct/BioGRID) [PMID 32296183]; GBF1 (BioGRID) [PMID 31519766]; GDI2 (BioGRID) [PMID 26344197]; GOT1 (BioGRID) [PMID 33961781]; GPC1 (BioGRID) [PMID 27576135]; H2BC10 (IntAct/BioGRID) [PMID 25281560]; H2BC4 (IntAct/BioGRID) [PMID 25281560]; H2BC6 (IntAct/BioGRID) [PMID 25281560]; H2BC7 (IntAct/BioGRID) [PMID 25281560].
PLIN3 interacts with H2BC8 (IntAct/BioGRID) [PMID 25281560]; HCCS (IntAct/BioGRID) [PMID 26186194, 28514442, 33961781]; HSD17B13 (IntAct/BioGRID) [PMID 32296183]; HSF1 (BioGRID) [PMID 22863883]; HSPA1A (BioGRID) [PMID 32687490]; HSPA1B (BioGRID) [PMID 32687490]; HSPA2 (BioGRID) [PMID 33961781]; HSPA7 (BioGRID) [PMID 32687490]; IGBP1 (BioGRID) [PMID 22939629]; IGF2R (BIND/BioGRID/HPRD) [PMID 9590177, 10829017, 10908666, 11359012, 12032303, 15782153 and 1 more]; IMPA2 (BioGRID) [PMID 26344197]; IPO11 (BioGRID) [PMID 22863883]; IPO9 (BioGRID) [PMID 22863883]; JPT1 (BioGRID) [PMID 26344197]; LAMP2 (IntAct) [PMID 32814053]; LGALS1 (BioGRID) [PMID 26344197]; LGALS3 (BioGRID) [PMID 26344197]; LIPE (BioGRID) [PMID 19717842]; LNPK (IntAct/BioGRID) [PMID 32296183]; LRSAM1 (BioGRID) [PMID 22863883]; M6PR (BIND/BioGRID/HPRD) [PMID 9590177, 10829017]; MAP2K1 (BioGRID) [PMID 26344197]; MAX (IntAct/BioGRID) [PMID 21988832]; MIEF1 (IntAct/BioGRID) [PMID 32296183]; MTCH2 (BioGRID) [PMID 26186194].
PLIN3 interacts with MTMR2 (BioGRID) [PMID 22863883]; MYC (IntAct/BioGRID) [PMID 26496610]; MYG1 (IntAct/BioGRID) [PMID 32296183]; MYO10 (BioGRID) [PMID 36861887]; NAA40 (BioGRID) [PMID 33916271]; NAPA (IntAct) [PMID 28877994]; NAPG (IntAct) [PMID 28877994]; NPLOC4 (BioGRID) [PMID 22863883]; P4HB (BioGRID) [PMID 22863883]; PARP6 (BioGRID) [PMID 22863883]; PBX3 (IntAct/BioGRID) [PMID 32296183]; PDLIM5 (BioGRID) [PMID 22863883]; PHGDH (IntAct/BioGRID) [PMID 26344197, 28877994]; PIAS3 (IntAct/BioGRID) [PMID 32296183]; PIH1D1 (BioGRID) [PMID 28515276]; PKM (BioGRID) [PMID 22863883]; PKMYT1 (IntAct/BioGRID) [PMID 26186194, 28514442, 33961781]; PLEKHA7 (IntAct) [PMID 28877994]; PPA1 (BioGRID) [PMID 26344197]; PPA2 (BioGRID) [PMID 26344197]; PPP4R2 (BioGRID) [PMID 22939629]; PRAF2 (IntAct) [PMID 15757671]; PRKN (BioGRID) [PMID 35987950]; PRPF40A (IntAct) [PMID 32814053]; PTPN9 (IntAct/BioGRID) [PMID 32296183].
PLIN3 interacts with RAB1A (BioGRID) [PMID 26344197]; RAB1B (BioGRID) [PMID 26344197]; RAB9A (BIND/BioGRID/HPRD) [PMID 11359012, 12032303, 15456905]; RAD23B (BioGRID) [PMID 22863883]; RHOA (BioGRID) [PMID 22939629]; RHOBTB3 (IntAct/BioGRID) [PMID 19490898]; RPN1 (IntAct) [PMID 28877994]; RPRD1A (BioGRID) [PMID 22863883]; RPRD1B (IntAct) [PMID 28877994]; RPSA (IntAct) [PMID 28877994]; RRBP1 (IntAct) [PMID 28877994]; RSPRY1 (IntAct) [PMID 28877994]; RUSF1 (IntAct/BioGRID) [PMID 28514442, 33961781]; SAFB (IntAct) [PMID 28877994]; SDC4 (IntAct) [PMID 28877994]; SEC13 (IntAct) [PMID 28877994]; SEC23A (IntAct) [PMID 28877994]; SEC23B (IntAct) [PMID 28877994]; SEC24C (IntAct) [PMID 28877994]; SEH1L (IntAct) [PMID 28877994]; SEMA7A (IntAct) [PMID 28877994]; SEPHS1 (IntAct) [PMID 28877994]; SEPTIN2 (IntAct) [PMID 28877994]; SEPTIN7 (IntAct) [PMID 28877994]; SERPINH1 (IntAct) [PMID 28877994].
PLIN3 interacts with SET (IntAct) [PMID 28877994]; SETD1A (IntAct) [PMID 28877994]; SF1 (IntAct) [PMID 28877994]; SFPQ (IntAct) [PMID 28877994]; SFT2D2 (IntAct/BioGRID) [PMID 32296183]; SGF29 (IntAct) [PMID 28877994]; SGTA (IntAct) [PMID 28877994]; SH3GL1 (IntAct) [PMID 28877994]; SH3GLB1 (IntAct) [PMID 32814053]; SH3KBP1 (IntAct) [PMID 28877994]; SHC1 (IntAct/BioGRID) [PMID 31980649]; SHKBP1 (IntAct) [PMID 28877994]; SIPA1L3 (IntAct) [PMID 28877994]; SLBP (IntAct) [PMID 28877994]; SMAD2 (BIND/IntAct/BioGRID/HPRD) [PMID 15231748]; SMN1 (IntAct) [PMID 28877994]; SMN2 (IntAct) [PMID 28877994]; SMTN (IntAct) [PMID 28877994]; SNCA (BioGRID) [PMID 36634849]; SNRNP70 (IntAct) [PMID 28877994]; SNW1 (IntAct) [PMID 28877994]; SNX1 (IntAct/BioGRID) [PMID 32296183]; SNX2 (IntAct/BioGRID) [PMID 32296183]; SNX9 (IntAct) [PMID 28877994]; SORBS1 (IntAct) [PMID 28877994].
PLIN3 interacts with SORBS2 (IntAct) [PMID 28877994]; SPART (BioGRID) [PMID 19307600, 23890011]; SPINT1 (IntAct) [PMID 28877994]; SPTAN1 (IntAct) [PMID 28877994]; SPTBN1 (IntAct) [PMID 28877994]; SQSTM1 (IntAct) [PMID 28877994]; SRC (IntAct) [PMID 28877994]; SRP14 (BioGRID) [PMID 22863883]; SRP9 (BioGRID) [PMID 22863883]; SRRM2 (IntAct) [PMID 28877994]; SRRT (IntAct) [PMID 28877994]; SSR1 (IntAct) [PMID 28877994]; STAU1 (BioGRID) [PMID 36232890]; STOML2 (IntAct) [PMID 28877994]; STON2 (IntAct) [PMID 28877994]; SYNGR1 (IntAct/BioGRID) [PMID 32296183]; SYNGR3 (IntAct/BioGRID) [PMID 32296183]; SYP (IntAct/BioGRID) [PMID 32296183]; TAGLN (IntAct) [PMID 32774160]; TARS2 (IntAct/BioGRID) [PMID 32296183]; TBC1D13 (IntAct/BioGRID) [PMID 32296183]; TBPL1 (IntAct/HPRD) [PMID 16169070]; TCF7L2 (IntAct/BioGRID) [PMID 30833792]; TEX101 (IntAct/BioGRID) [PMID 30097533]; TGFB1 (BioGRID) [PMID 27684187].
PLIN3 interacts with TGOLN2 (BioGRID) [PMID 35696571]; TIPARP (BioGRID) [PMID 35439318]; TMEM14C (IntAct/BioGRID) [PMID 32296183]; TMEM43 (BioGRID) [PMID 26186194]; TRIM67 (BioGRID) [PMID 36215168]; UBA2 (BioGRID) [PMID 22863883]; UBA5 (BioGRID) [PMID 22863883]; UBQLN2 (BioGRID) [PMID 30442662]; VAT1 (BioGRID) [PMID 22863883]; VDAC1 (BioGRID) [PMID 26186194]; VIPR2 (IntAct/BioGRID) [PMID 28514442, 33961781]; VIRMA (BioGRID) [PMID 29507755]; VMA21 (BioGRID) [PMID 22939629]; WDR4 (BioGRID) [PMID 22863883]; WDR5 (BioGRID) [PMID 33022573]; ZER1 (BioGRID) [PMID 33961781]; ZRANB1 (BioGRID) [PMID 35944360]; ZSCAN26 (IntAct/BioGRID) [PMID 26496610].
PLIN3 is in a complex with IGF2R (CORUM) [PMID 11359012]; RAB9A (CORUM) [PMID 11359012].